Therapeutic Target Database, literature-reported target

Drugs by highest clinical status
Investigative: ISIS 2674; ISIS 9984; ISIS 2686; ISIS 4730; ISIS 4764; ISIS 4759; ISIS 11929; ISIS 2678; ISIS 4756; ISIS 4729; ISIS 4719

Function: Mediates in the adhesion of blood neutrophils in cytokine-activated endothelium through interaction with SELPLG/PSGL1. May have a role in capillary morphogenesis. Cell-surface glycoprotein having a role in immunoadhesion.
Class: mRNA target
Synonyms: Leukocyte-endothelial cell adhesion molecule 2 (mRNA); LECAM2 (mRNA); Endothelial leukocyte adhesion molecule 1 (mRNA); ELAM1 (mRNA); ELAM-1 (mRNA); E-selectin (mRNA); CD62E antigen (mRNA); CD62E (mRNA); CD62 antigen-like family member E (mRNA)
Gene: SELE
Target: E-selectin messenger RNA (SELE mRNA)
